Disease: bilateral optic nerve hypoplasia
Species: Drosophila melanogaster
Database: Alliance of Genome Resources disease annotations
Description: An optic nerve disease characterized by isolated optic nerve hypoplasia or aplasia that has material basis in heterozygous mutation in the PAX6 gene on chromosome 11p13.
Identifier: DOID:0111531
Synonyms: familial bilateral optic nerve hypoplasia; ISOLATED OPTIC NERVE HYPOPLASIA; isolated optic nerve hypoplasia/aplasia; ONH
Parent terms: is a autosomal dominant disease; is a septooptic dysplasia; is a optic nerve disease
Evidence codes: IEA electronic annotation

Associated genes (1):
- toy (twin of eyeless): implicated via orthology, IEA based on PAX6 (Hsa)
